GO term: 11-cis-retinol dehydrogenase (NAD+) activity
Species: Mus musculus
Database: Gene Ontology annotations
Description: Catalysis of the reaction: 11-cis-retinol--[retinol-binding protein] + NAD+ = 11-cis-retinal--[retinol-binding protein] + NADH + H+.
Identifier: GO:0106429
Parent terms: is a alcohol dehydrogenase (NAD+) activity
Aspect: molecular function
Evidence codes: IEA electronic annotation

Genes annotated directly (2):
- Rdh5 (retinol dehydrogenase 5): enables, IEA
- Rdh16 (retinol dehydrogenase 16): enables, IEA
